GO term: sphingomyelin catabolic process
Species: Xenopus laevis
Database: Gene Ontology annotations
Description: The chemical reactions and pathways resulting in the breakdown of sphingomyelin, N-acyl-4-sphingenyl-1-O-phosphorylcholine.
Identifier: GO:0006685
Synonyms: sphingomyelin breakdown; sphingomyelin catabolism; sphingomyelin degradation
Parent terms: is a sphingomyelin metabolic process; is a phospholipid catabolic process; is a sphingolipid catabolic process
Aspect: biological process
Evidence codes: IEA electronic annotation; ISS sequence or structural similarity

Genes annotated directly (3):
- smpdl3a.L (sphingomyelin phosphodiesterase acid-like 3A L homeolog): acts upstream of or within, IEA
- smpd1.L (sphingomyelin phosphodiesterase 1 L homeolog): acts upstream of or within, IEA
- smpd4.L (sphingomyelin phosphodiesterase 4 L homeolog): acts upstream of or within, ISS
